Organism: Canis lupus familiaris
Source: Gene Ontology annotations
Aspect: molecular function
Evidence codes: IEA electronic annotation

Genes annotated directly (1):
- BEST2 (bestrophin 2): enables, IEA

Further genes annotated to more specific terms (27):
- AQP1 (aquaporin 1)
- BNIP1 (BCL2 interacting protein 1)
- CFTR (CF transmembrane conductance regulator)
- CNGA1 (cyclic nucleotide gated channel subunit alpha 1)
- CNGA2 (cyclic nucleotide gated channel subunit alpha 2)
- CNGA3 (cyclic nucleotide gated channel subunit alpha 3)
- CNGA4 (cyclic nucleotide gated channel subunit alpha 4)
- CNGB1 (cyclic nucleotide gated channel subunit beta 1)
- CNGB3 (cyclic nucleotide gated channel subunit beta 3)
- HCN1 (hyperpolarization activated cyclic nucleotide gated potassium channel 1)
- HCN2 (hyperpolarization activated cyclic nucleotide gated potassium and sodium channel 2)
- HCN4 (hyperpolarization activated cyclic nucleotide gated potassium channel 4)
- ITPR1 (inositol 1,4,5-trisphosphate receptor type 1)
- ITPR2 (inositol 1,4,5-trisphosphate receptor type 2)
- ITPR3 (inositol 1,4,5-trisphosphate receptor type 3)
- MCOLN1 (mucolipin TRP cation channel 1)
- MCOLN2 (mucolipin TRP cation channel 2)
- MCOLN3 (mucolipin TRP cation channel 3)
- PKD2 (polycystin 2, transient receptor potential cation channel)
- RYR1 (ryanodine receptor 1)
- RYR2 (ryanodine receptor 2)
- RYR3 (ryanodine receptor 3)
- TPCN1 (two pore segment channel 1)
- TPCN2 (two pore segment channel 2)
- TRPA1 (transient receptor potential cation channel subfamily A member 1)
- TRPM2 (transient receptor potential cation channel subfamily M member 2)
- TRPV1 (transient receptor potential cation channel subfamily V member 1)

GO term: intracellularly ligand-gated monoatomic ion channel activity
Enables the transmembrane transfer of an ion by a channel that opens when a specific intracellular ligand has been bound by the channel complex or one of its constituent parts.
Identifier: GO:0005217
Synonyms: intracellular ligand-gated monoatomic ion channel activity
Parent terms: is a ligand-gated monoatomic ion channel activity
Child terms with annotated genes: intracellularly cyclic nucleotide-activated monoatomic cation channel activity (10); intracellularly gated calcium channel activity (16); intracellularly phosphatidylinositol-3,5-bisphosphate-gated monatomic cation channel activity (3); intracellularly ATP-gated ion channel activity (1)
